Disease: Autosomal Recessive Familial Dystonia
Species: Homo sapiens
Database: DisGeNET, all sources
UMLS: C0752201
Class: Disease or Syndrome

Score 0.3 or more (7):
- TOR1A (torsin family 1 member A)
- GLRA1 (glycine receptor alpha 1)
- GNAL (G protein subunit alpha L)
- ALDH5A1 (aldehyde dehydrogenase 5 family member A1)
- PRKRA (protein activator of interferon induced protein kinase EIF2AK2)
- KMT2B (lysine methyltransferase 2B)
- THAP1 (THAP domain containing 1)
